GO term: Cbf1-Met4-Met28 complex
Species: Saccharomyces cerevisiae S288C
Database: Gene Ontology annotations
Description: A heteromeric complex consisting of Cbf1 and basic leucine zipper (bZIP) containing transcriptional activators, Met4 and Met28, that forms over the sequence TCACGTG in the upstream activating sequence (UAS) of genes involved in sulfur amino acid metabolism, resulting in their transcriptional activation.
Identifier: GO:0089713
Parent terms: is a transcription regulator complex
Aspect: cellular component
Evidence codes: IBA biological aspect of ancestor; IDA direct assay; IPI physical interaction

Genes annotated directly (3):
- MET28 (Met28p): part of, IDA PMID:8665859; IPI PMID:8665859; IDA PMID:9171357; IBA
- CBF1 (Cbf1p): part of, IDA PMID:8665859; IPI PMID:8665859; IDA PMID:9171357
- MET4 (Met4p): part of, IDA PMID:8665859; IPI PMID:8665859; IDA PMID:9171357; IBA
